GO term: central nervous system vasculogenesis
Species: Macaca mulatta
Database: Gene Ontology annotations
Description: The differentiation of endothelial cells from progenitor cells during blood vessel development, and the de novo formation of blood vessels and tubes in the central nervous system. The capillary endothelial cells in the brain are specialized to form the blood-brain barrier.
Identifier: GO:0022009
Parent terms: is a vasculogenesis
Aspect: biological process
Evidence codes: IEA electronic annotation

Genes annotated directly (1):
- ENG (endoglin): involved in, IEA
